Organism: Homo sapiens
Source: Harmonizome dataset DisGeNET Gene-Disease Associations
Set type: disease
Association: gene-disease associations curated from genetic association studies
Measurement: genetic association by data aggregation from genome-wide association and other genetic association studies

Genes (12):
- ALK (ALK receptor tyrosine kinase)
- CD274 (CD274 molecule)
- CDKN1B (cyclin dependent kinase inhibitor 1B)
- CHP1 (calcineurin like EF-hand protein 1)
- CIB1 (calcium and integrin binding 1)
- GNLY (granulysin)
- IGH (immunoglobulin heavy locus)
- MYC (MYC proto-oncogene, bHLH transcription factor)
- RHOV (ras homolog family member V)
- SOAT1 (sterol O-acyltransferase 1)
- TNFRSF8 (TNF receptor superfamily member 8)
- TP53 (tumor protein p53)

Gene set: Adult Systemic Anaplastic Large Cell Lymphoma
Link: https://www.disgenet.org/browser/0/1/0/C1332216
